Pathway: Dibucaine Action Pathway
Species: Homo sapiens
Database: SMPDB, Enrichment Map gene sets
Identifier: SMP0000396

Genes (30):
ADRA1A, ATP1A1, ATP1A2, ATP1A3, ATP1A4, ATP1B1, ATP1B2, ATP1B3, ATP1B4, CACNA1A, CACNA2D2, CACNB1, CHRNA4, CHRNB2, DRD1, FXYD2, GRIN1, GRIN2A, GRIN3A, HTR1A, KCND2, KCNIP2, OPRM1, PCSK2, POMC,
SCN10A, SCN1B, SLC6A2, SLC6A3, SLC6A4
